# GOBP_CGMP_BIOSYNTHETIC_PROCESS

Organism: Mus musculus
Source: MSigDB 2026.2.Mm, GO biological process

cGMP biosynthetic process

Members (17):
Ednrb, Gucy1a1, Gucy1a2, Gucy1b1, Gucy1b2, Gucy2c, Gucy2d, Gucy2e, Gucy2f, Gucy2g, Nppa, Nppb, Nppc, Npr1, Npr2, Npr3, Ostn

Exact source: GO:0006182
